Experiment (factor, cell type, genome): RFX5 K562 HG19
Species: Homo sapiens
Database: ChEA3, ENCODE ChIP-seq library
Content: genes bound by the factor in one ENCODE ChIP-seq experiment

Putative targets (1847):
SNORD61 NMNAT1 THAP6 MMACHC SNRK RP2 ATL2 RBM12 RPS10 FANCD2 ECD DNAJA3 ID2 DCP2 RPN1 CELF1 MGAT4B ESYT2 MRPL46 HNRNPH1 RBM18 METTL27 CITED2 TBC1D15 DNAJC30
ADIPOR1 GGCT LIPH HAUS2 ATN1 MRPL20 SNAPIN CDC6 PEX16 SYDE2 PDCD2 EIF2B4 SWT1 ADAT1 GDAP2 MRPS14 RBBP6 MDH1 TROAP LSM12 MNAT1 ACTG1 ABHD5 STX18 TUBGCP3
RBM8A GOT1 NKIRAS1 SLC16A13 CLTC PIP4K2C HMGXB4 VRK2 MIR320A TIMM9 PAN2 WFDC3 COG8 SLC7A6OS SPCS2 CNNM2 SLC39A11 EID1 ZNF341 HAT1 GLO1 EDEM3 BRWD1 BPNT1 ZNF670-ZNF695
AKAP8 GNB1 WDHD1 MKRN1 MTMR6 NEDD8-MDP1 CLTB NUFIP1 IER2 BORCS8 NABP2 PPM1G DMAC2 RILPL2 RBM28 WASHC2A UAP1 TRIM68 TUBE1 P4HA1 NAA38 USPL1 LYSMD1 PNRC1 MUS81
TINF2 RNF149 ZSWIM7 MOK PGAP2 RPP14 THOC1 CDC25C UQCRQ WTAP ELP1 ALDH1B1 ANAPC10 TOX4 CTU2 AGK BRD3OS CANT1 LRRC23 PEX10 IDI1 NAA30 KIAA0825 GYS1 NUDT6
PRPF31 NCAPG2 MAK NBR1 DMTF1 DNAI7 MRFAP1 HAUS5 UTP15 PGAP3 ZFYVE27 TAF6L DPF3 XYLB CCDC9 NDUFS4 ATP6AP1 TTK NDUFB11 RPS15 RNF138 LINC00921 POLR2K SF3A3 TFR2
S100PBP AGTRAP CDC42 AP4E1 CIRBP ZNF544 E2F8 MRPL2 COX5A TPK1 SIRT2 VTRNA1-1 FRA10AC1 NAGK NR4A2 WDR3 SDHAF2 PSMD13 SMARCA5 TOMM20 SSBP2 URB2 ERCC6 MTF2 ZNF501
CEP135 TXNIP ODF2 SLC25A32 RPL35A GTSE1 TICAM1 PCID2 NOL7 HSPE1 MTO1 PIK3R3 SYNRG CFAP263 EMC4 SKIC3 ZNF490 TMEM128 PCLAF H3-3A RPGRIP1L GTF3C3 PHOSPHO1 FCGR2A B9D1
PRPSAP2 ATP5F1B HYKK ATRX TPGS2 ZNF280D EIF1B ZMYM1 NUP205 POLR2A RNF141 NHP2 CCPG1 MANBAL CENPE FASTK WDR19 ODAD1 EAF1 TUFM CCDC180 ZNF669 NAPA ZNF121 CTSF
DDX19A DPY19L1 COPS3 JUN CC2D1B POT1 HSDL2 ISCU FCHO2 BCAP29 MTRR EAF2 ABCB8 EMC9 HNRNPF TENT5C RER1 MRPL21 SNX17 PKN3 PRPS2 ARMC10 PLCXD2 TRNT1 RACGAP1
EYA3 DNAJB1 IFT81 RBM27 PRKAG1 TMEM198 KCNQ1OT1 TRMT61B POLDIP2 SOCS4 LINC-PINT HYCC1 ZCCHC9 RPS27L SBDSP1 ASF1A PER1 BMS1P4 GP1BB NCOA3 PSMB7 SETD6 TRIM58 EEF2 AP4M1
GAK RNF216P1 FSD1L AATF LINS1 SSU72 GALNS HACL2 TTC21A ADAM17 UBLCP1 RCHY1 KIF9-AS1 NME1-NME2 GPX4 PPP1R15A EMC3 YTHDF3 E4F1 RPS19 BET1 GAA QSOX2 NAF1 ANXA2
ELP4 MRPL50 IMMP1L DROSHA THADA PCIF1 PEX6 KIF15 FASN NCEH1 TAF12 BLCAP TMEM231 ZBTB21 MFN1 U2AF1 TOMM40L KLHL7 EPM2A CNDP2 STX18-AS1 AZIN1 SSNA1 SELENBP1 RAB33B
B3GAT3 ZNF621 FBXO22 ZNF653 ISL2 IRF2BPL HNRNPA1 XRN2 KRT19 KLHL20 NXF1 COQ4 XPNPEP3 CXCL2 KIF5B ARAF EDC4 CUL4A MRPS11 DEPDC1B ZNF436 GRPEL2 PHC3 ERP29 RGL2
RFC3 VPS25 ZNF548 PC MAP3K11 GAPDH KPNA2 CYTH2 SMARCB1 ALKBH2 CHCHD1 MSRB1 CIMAP1C MTHFSD CDCA5 NUP54 RANBP2 FBXW9 ANKZF1 ABCD4 RING1 FAM131A TOMM5 PITPNB CLN5
INTS5 SPAG5-AS1 MON1B PIERCE2 MRPL55 TSG101 POLR1C SUGT1 VGF THAP5 CD68 FBXL12 CRY1 CNPY2 ZNF44 TSPAN3 ZNF174 PEX12 CPSF1 CR1L AKIRIN1 USP8 BCAS2 CCDC138 ACTR5
TOR1AIP2 WASHC2EP RAF1 ATP6V0B BIN3 MIR3917 GGA1 FAF1 TRAM1 POP5 DNAJC11 PIGU AIMP2 MIB2 FBXW8 PACRGL ZSCAN25 GM2A SNRPD1 F8 MRPS9 KIAA1328 TSHZ1 C2CD3 PRPSAP1
DDIT4 CCT3 RBM4 HNRNPA0 FAF2 POLD4 FAR1 VPS37A MRPS18C GOLGA7 ADD1 TOR1A LSS ZNF169 SNX19 BRF2 CCT5 SRSF10 NDUFA10 TSLIG3B TATDN1 DNTTIP1 CENPC MAP1LC3B2 NSUN6
TIGD4 TSPAN4 NME1 CCAR2 COG2 RCOR3 BUD31 CSNK1G1 TBCD MARK3 SLC25A37 UFSP2 HARS2 POC5 SLC9B1 SQLE SF3B2 MIR4651 COA5 H2AC17 POLA2 WDPCP NFX1 SERP1 LINC00200
NUS1 TIMM22 GDPD1 TMEM101 ZSCAN30 CLCN3 MAML1 ATP5ME KARS1 IDH3G KIAA1143 LAPTM4A SLC25A16 UPF3B SPAST MIR4757 INO80E REPS1 XRRA1 SNRPE MRPL27 BPGM MRPS27 WDR53 DNAJB6
ZNF714 SF3B1 USF1 RSL24D1 ZNF75A ERLIN2 GBF1 TRAPPC12 KIAA1191 ZDHHC7 SMIM11 ZNF628 OST4 DOP1A RRP15 SNAR-G2 TPX2 GALK2 USP3 SRRM1 IFT43 DVL2 PDCL ZNF143 MCM10
ELL2 CCDC13 RWDD3 CYB5B RNF216 C1D ERI2 SF3B5 PPP2R3B LAMTOR2 ASB8 ZNF726 CCDC159 NDUFAF4 ZNF397 CEP164 RPIA STRAP EIF5 TMEM126A SNRPA CCRL2 IFT122 PIH1D2 PTDSS2
UGP2 DHRS13 ACTL6A DDX60L RPL30 RBP5 TTC5 ELMOD2 TRIP6 ERI3 UBE2A RAB5C IK ZNF562 SLC35F5 MAPKBP1 TRUB2 PPP1R14A KRT8 IGSF9 SH2D2A AEN FSIP1 RBM6 SNORD22
VCL ZNF92 PA2G4 CSRNP2 MCM5 FBXO24 FTH1 MAD1L1 SLC30A5 TRA2B ZFR RBM22 PIN4 LINC00471 NRARP ATG5 BORA LETMD1 EIF1B-AS1 NAPEPLD CDKN3 OXNAD1 ERICH1 HSPA4 THOC5
CPNE1 HSPA9 SCFD2 CENPO CHKA GMPPB KRTCAP2 ZNF746 COPS7B SDF2L1 RPSA2 NR2C1 RPS26 SLC35A5 TEFM DCP1A SKA2 PPA2 POFUT1 TMEM43 TRAPPC2L RMRP TRIB1 CCNB1 HIGD1A
VBP1 MRPS2 RCN2 VTRNA2-1 BNIP1 UBA2 ZNF786 PWWP2A EDC3 ATM KBTBD4 CBX3 TUBB4B VEZT PLA2G15 PLEKHH2 PGS1 OSBP ZNF222 GLYR1 CLCN6 POLR3GL CFAP36 NOM1 DLD
NDUFB9 OVCA2 TMF1 EARS2 DHRS12 ATP5MF-PTCD1 CARS1 CCDC47 TKFC PABPC4 GPATCH4 ADAR MAPK3 AQR HBS1L H3C12 LYAR GCC2 CBX8 ARSK SNRPA1 SNHG11 EXOC2 DNAAF5 NUBPL
MIR1181 MFN2 MZT1 TMED1 SLC43A2 IL10RA THUMPD1 ZNF668 CERT1 SFR1 SNX3 PTCD3 PDXK FASTKD3 MMUT FOS SLC38A6 RPL13 CCT6B PABPC1 XTBD1 NEDD1 PHKA2 IPO4 SPAG5
TIGD7 SNORA57 CASZ1 SOCS5 CRCP ZNF678 ALG8 H1-5 LRIG2 SCAF8 RPS28 HSPA13 RPL36 ZNF791 SCLT1 NUDCD3 AIP APOOL MARCKSL1 ZMPSTE24 OAT CEP104 KANSL2 THAP7-AS1 ABCA17P
METTL3 ALDOA SLC52A2 GSTCD ACOX3 DNAI3 NOP58 DHX9 CYP51A1 EIF6 GFER XBP1 ODC1 OTUD7B GFM1 DCUN1D5 NRBF2 YAE1 ANAPC11 RNF121 FTO HOOK2 ACSL3 IPPK ZNF93
HARS1 CCN1 TMBIM6 MAT2A SCAMP1 CFL1 TMEM102 AURKAIP1 INPP5J DYNC2H1 RPL4 HERC1 NAMPT DUS2 PGBD4 RPS2 HIPK1 CTNNB1 UNC50 SPRYD4 BCKDK PPIA ZC3H7B CCDC191 BBS7
KCNK5 DSTN UMPS CMC1 CEP85 GRPEL1 BECN1 YTHDF2 SMARCAD1 PRAME HABP4 TRAP1 CSNK1G3 ING3 PFAS PRPF38B STARD7 KCTD20 TUBB2A EPC1 FAM234A POLK MIR3928 LRRC57 SURF6
SGO2 IQCC NOAZFP MLXIP SEC13 CEP83 ZNF184 PAFAH1B1 TM9SF1 NDUFB2 SHCBP1 GORAB CIB1 RPS5 DDIT3 RTN4 BUD23 FER UBE3B RPL35 CCND2 BRMS1 NEDD8 CDK1 ZNF136
CCDC167 PHF19 RAP2B CIAO3 COX6B1 NUDT17 DHX40 POLR1E E2F4 DENND6A UTP6 SNHG10 KLF10 ZNF627 CTDP1 CIAO1 COPS4 FNBP4 EIF4G2 ZBED8L TOB2 WARS1 MTMR2 OSGEP LZTR1
VPS26C NDUFA2 BAD CCDC88A EFHD2 MRPL30 SAYSD1 ZSWIM3 CPLANE2 ABITRAM TSKU CGB2 FAHD2A NIPA2 CDADC1 PDP1 CDK11B CD58 PLK4 RAB21 CENPU CENPM UBQLN1 JRK AKAP17A
EIF3G ZNF22 RPS12 COQ10B STARD3NL EXTL2 TREX1 GTPBP3 ECSIT INO80C GPALPP1 NBN AKR1A1 PRXL2B KAT8 ZNF277 ZNF512 RNASEH1 HELQ TRAPPC2B FKBP2 SUMO1 DANCR POLR1A PAFAH1B2
SRBD1 ANGEL1 NUP98 H3C2 PTRH2 TNIK PRORSD1P RSL1D1 ZER1 HIRIP3 WDR13 STAG3L4 DXO EEF1A1 STX5 TPRKB GANAB LCA5 SLC39A1 DDX6 DHX35 BRD9 CSTF1 OGDHL RHOC
GTPBP10 LDHB ZNF70 AGO3 DHX38 EID2 ORC5 MEF2A EIF3L MED4 P3H1 PTPDC1 CWF19L1 PPM1K CENPP RPL14 DDX47 TMEM144 SARAF SCRN2 RFESD PEX3 TSPYL5 NOSIP GATC
ZYX OGDH SDHAF1 RPA2 LUZP1 VTRNA1-2 TRIP13 SNAI1 SENP2 GOPC GOLGA1 SAR1B GPN2 NOL10 CA8 TIMM17B CUX1 FKBP15 RABGEF1 PEBP1 AP4B1 YME1L1 IPO11 CABIN1 YJU2
AURKB MIR148A SEPTIN11 RAB40B METTL6 GPATCH8 MRPL18 CDKL3 RPS3 ANAPC2 TTC28-AS1 RRM1 ATF1 CRBN PPIF PVT1 MIR1205 SLC25A4 FLYWCH1 ETFRF1 RNF166 DYNC2I1 PIGG XRCC5 SLC25A44
KXD1 PTPRS MOSPD3 NUFIP2 ADAT2 EIF4EBP3 RHBDD2 WASL VPS37D CCDC7 SLC30A6 NIPA1 CHD9 TMEM126B SMG7-AS1 DUSP28 ALKBH4 ATP6V1D TRA2A GMPR2 PRKRIP1 TRIAP1 SIVA1 PHOSPHO2 ZNF23
TP53INP1 NUP62CL RPP38 COPS2 SRFBP1 LEMD3 MAN1B1 GUF1 ARHGAP19 VCP RNF185 CRELD1 PGK1 MTERF1 L3MBTL2 MIMS1 FBXL13 PKD2L2 HM13 FAM149B1 RPS10-NUDT3 SCAMP2 ZDHHC9 RFX5 TUBGCP6
CLPB TPT1 WDR24 ZNF410 DDX46 OS9 FAM133B PIGC SPHK2 PRIM1 SPTY2D1 AP1G1 GPR85 LRATD2 LRIF1 AUP1 TAF9 TYW2 CCDC86 THRAP3 PARP2 POGZ FAM204A IARS1 SEM1
GTF2A1 YIPF2 ARF4 ZBTB11 KDM4A NDUFAB1 HUS1 GPBP1 RTN4IP1 CCNB2 PSPH NOB1 MIR4453HG CCND1 CLNS1A ZRANB2 TTLL4 EIF4A2 ANKRA2 N4BP3 PPIG PTPN1 GADD45GIP1 MIEN1 LRRC14
NDUFV1 IFT140 TIMM17A NAGLU REV3L DHTKD1 FARS2 BORCS8-MEF2B ZNF581 KIAA0232 BOD1L1 H2BC18 MLST8 NDUFAF1 TMEM198B RABL3 PSMD8 NR1D1 TBP DCAF10 ANKRD27 MRPS34 KLHDC4 RGS2 APTX
APOO TULP3 ATG4B ZNF821 OIP5 ACD POP4 MRPL3 MBNL2 EIF1AD ZNF555 ZNF271P BLVRB MIR4519 ZNF408 MIR4647 RAD54B PCGF1 RPL11 CUL7 SFSWAP BAP1 MGA RBM23 RSBN1
IMP3 TANGO6 ZBTB48 HMGB1 NDUFA6 NCK1 ACAD9 RPL3 MTTP ATAD3B PSMD11 EGR1 EIF2B3 ZNF280C RNF168 NFU1 TRUB1 DOHH CNOT7 ARPC3 PDHA1 NOL11 SRSF11 MIR17 MAGOHB
HERPUD2 TRNP1 TYW1B DYNC1LI1 FABP5P3 ZNF257 ACLY LARS1 EME1 LZTFL1 VPS53 PARP1 MLF1 CCDC146 ZBTB17 OTUD5 PHF20 ZMYND8 JMJD8 OCIAD1 EMC1 H2AX TMEM147 METTL9 BTG1
GLA SELENOK ZFAND4 BRK1 NFIB ARG2 RFC5 PILRB PPP2R2A MAGOH IFT57 KPTN MRPL39 FNIP1 INO80B-WBP1 MRPL12 TRMT10C CPD ZSCAN12 RUVBL1 VTRNA1-3 PLEKHM3 LCLAT1 ATXN1L SNHG15
ZNF324 CFAP57 ANXA6 SLC1A5 KLHL27 UBAP2L IGHMBP2 RFXANK BCRP2 CHCHD4 ZPR1 ZBTB40 IP6K2 SART1 WDTC1 HMGXB3 WDR18 RBM19 G3BP2 RNMT ATF6 CSKMT CHMP1B RBM48 DLX1
IPO9 ZNF283 INTS10 LETM1 FGFR4 DNAJB9 GINS4 HLA-L DUSP1 DNAJC9 MED9 EIF2B1 TIMM13 RNF139 POR MAP2K7 ZNF430 CD46 WSB1 HDAC6 PPM1D SUOX HMGB2 INTS12 BTBD18
ZKSCAN1 SMARCD2 SH3BGRL3 NARS1 ARHGAP19-SLIT1 ASNSD1 FBXO28 CKAP2 SYAP1 PPIL4 CALM1 DRG2 RPS6KB2 SEPTIN7P2 DIMT1 RPLP0 SUCLG1 GHDC VCF1 OIP5-AS1 RPSA SMCP ZC3HC1 SACK1A BTN3A2
AZIN2 ARFGEF2 RHAG MECR SDCCAG8 DFFB CGB1 ZNF266 INTS6L ANKS3 EXD3 HIBADH METTL4 SMAD6 RPS29 ROGDI MCTS1 PHACTR4 PTPN11 YPEL2 HSF2BP DCUN1D4 SDF2 CITED4 CCT8
TMSB10 NUP35 ADPRS UBE4B LLPH HCG25 NOP14 FTSJ1 CCP110 ALKBH3 CGRRF1 APEX1 ZNF547 ZNF431 TUT7 INO80B PKP3 NQO1 SNAP29 TFAP4 ULK4 DGAT1 OGT NECAP2 ZNF384
HPS4 ZNF195 CTDSPL2 MARCHF3 MRPL51 ORMDL3 NAT14 ISOC2 NDUFA13 ISG20 TMEM179B GDI2 ZNF414 SUPT4H1 RBM10 CD55 DNAJC14 LRRC47 CD80 RGL1 POLR1D RNASEH2A PLA2G4C DDX39A INKA2
XRCC4 KAT6A IFT56 CFAP184 MIX23 THSD1P1 CREB3L4 JMJD4 ERO1B ZCCHC8 CDK5 EXOSC6 IRAG1-AS1 TRIP4 SLC37A3 ITGB1BP1 GART RIC8A RNASEH1-DT U2SURP AFF4 HAUS3 ZNF846 TMEM161A IFT20
SLC2A1 SYTL1 NOC4L RHEB BCAT1 THUMPD3 AGPAT1 MEIS2 NFKB2 BTN3A1 SERTAD1 RPS8 PARD6A ATP6V1F PAF1 ZNF181 COPS5 FAU EMP3 ENDOV ZFAND6 DCK SAT1 SCARNA2 IFT52
H2AC25 DYNC1LI2 WASHC5 CENPK KLF5 LCMT1 SNHG6 COQ10A POLQ ZC3H10 UCHL5 APBB3 DPH7 DTWD2 ATG16L1 SYCE2 MON1A STMN1 GCC1 NADK2 CLCN7 PAAF1 MIR1279 BYSL SRRD
NCAPD2 TRAK2 GOSR1 WDR27 IL13RA2 COMMD1 WDR25 EPB42 CISD2 TEF TNFSF9 TM7SF3 LMO4 DHODH ZSCAN21 ATP5MC3 JPT1 RGS5 SDR39U1 TTC8 SBDS BLM TXLNA RPS20 ZNF689
MOV10 SAAL1 PRMT7 B4GALT4 MARCHF7 TCAF1 PARP4 ZNF830 PPIH TMBIM4 FSCN1 RGS9 MKNK2 ZNF670 FAN1 BDP1 SLC66A2 GPC5 NEU1 NPHP4 RNASEH2B DCAF8 MS4A3 TXNDC11 SNAR-G1
PLK1 DEPDC4 MED18 PIM2 NFS1 EXOSC4 RFC1 KIFBP IER5L SPRYD3 EXOSC9 B2M RCE1 FDPS HLA-H CMTR1 METAP2 ZNF576 TRIM11 SNRNP40 AP1S2 SLC2A6 PXMP4 MYBL2 GATAD1
CCNH TSC1 FLVCR1-DT PREB EIF4G1 PRR11 AFG2A TMEM97 NDUFB10 H2AC4 PPP6C ALG9 SMC1A PFDN4 RPL21P28 NDC80 PSMB6 RPL21 NAPG SYCP2L SNHG1 BNIP2 FAM156A TTC33 STAM2
AANAT RANBP10 SRSF1 ZBTB4 ASCC3 SNRPF OAZ1 RUNDC1 MILIP KANSL3 TOP1 NDUFA7 SAFB2 CYB561D1 RPS25 MND1 SCD ATP1A1 NSMCE2 IFT70A CENPQ RPS4X AFG3L2 PLS1 VPS72
DDX51 FOSL2 SMU1 HMBOX1 SMG8 LTN1 MRPL16 TEKT1 GCLC WDR4 TMEM167A TATDN3 CAT TRMT2A TCTA AARS2 XRCC1 PITPNA NUSAP1 GSTK1 NIPAL3 ATP5MK GUSBP11 ECI1 MRPS12
SHF BCKDHB FBXO34 HINT1 SOAT1 CNTROB FADS1 CNIH4 ZNF253 COQ6 NRBP1 ACBD6 UBE2L3 LAMB2 SCML1 BEND3 ETFDH MIR1538 NDUFA12 YWHAE CHCHD2 VMA12 DDOST ENGASE TUT1
PTTG1 TADA1 USP20 MCRIP1 H4C3 MYCBP DNMT1 VAMP4 TMEM217 BCL2L11 PIGH ZKSCAN4 DBR1 RABGGTB EXOC1 SETDB2 MTHFD2 LBH SS18L2 TXNL1 AAGAB TAF1C FOSB LMLN SRSF4
VMP1 PRSS21 UBE2H ERRFI1 PKNOX1 CDR2 RPL7A COMMD2 RNFT2 PDXDC1 RRP1 MIR4522 NOL9 SEPHS2 MAP4K5 HMGA1 DHRS1 ZFAND2A ARL13B ASL RINT1 SCFD1 GOLT1B DTD1 H3C4
CNTD1 MRPL44 ZNF646 MAF1 CCDC34 LDLR STOML1 ZNF593 TTI1 TUBA1A ZRANB2-AS1 BBS1 HAUS8 NUDT15 NIP7 ADPGK INSIG1 RPL9 KRR1 NAGA MRTO4 CCNG1 ZNF638 POFUT3 CDC73
ATL3 GEMIN7 SDF4 RPP40 SIRT6 SYMPK HNRNPLL NBR2 CLK4 SIRT4 ITPR1 ATF7 DYNLT2 ZNF543 TMEM222 PIGO AASDH PNRC2 TNFRSF10A TBC1D22B ZNF674 METTL18 NUF2 ZNF785 TBX6
TBCB ATP5MF TMEM106B CEBPZ TMEM50B LRRC40 SLC35B4 TMEM208 POLR1H FAM8A1 NUP107 CLTA LGR4 RBMX BOD1 NSMF MRPL42 NDUFS3 GALNT11 MRPS17 ZNF396 ULBP2 MCRS1 TMSB4X SPI1
SLC25A38 TRMT13 USP21 NCDN TXLNG SPDYC ZNF441 STK4 MTHFR REXO4 SEPTIN7P9 CDC37 TNFAIP1 PSAP ATG4C SLC30A9 TRIT1 CCDC116 UQCRC2 ECE1 NCBP2 FASTKD4 GORASP1 PDE4A ZNF695
ZNF681 CDK11A HSPE1-MOB4 H3P6 TMED4 GUSB MYLIP RPL18 HSBP1 RAD51D PRDX5 SKP2 KDM3A CBR4 SRGN EIPR1 TSLIG1 PAIP2 PKIG MARS1 RAD54L ZNF138 POLR3D YTHDC1 SNHG12
CATSPERG CCDC148 POLD2 CYB5R4 CCNDBP1 CASP8AP2 ZNF426 HNRNPAB CYB5D2 MTG2 SSBP1 SPTLC1 ACTR3B HNRNPUL1 WWOX H2AC7 HEMK2 AXDND1 TBCC SLC25A6 MBTPS2 RECQL ENTPD3-AS1 HADH BTN3A3
PHKB ZNF497 OTULIN ID1 TOR1B SFT2D3 DNTTIP2 NUDT21 RAB8A ZNF788P DUSP13B E2F1 TRNAU1AP ZNF619 SNHG5 GTF2H3 CSNK1D FUCA2 RPL34 KRABD5 NFAT5 HNRNPA1P10
